Organism: Danio rerio
Source: Alliance of Genome Resources disease annotations
Evidence codes: IEA electronic annotation

Associated genes (2):
- atp6v1aa (ATPase H+ transporting V1 subunit Aa): implicated via orthology, IEA based on ATP6V1A (Hsa)
- atp6v1ab (ATPase H+ transporting V1 subunit Ab): implicated via orthology, IEA based on ATP6V1A (Hsa)

Disease: developmental and epileptic encephalopathy 93
A developmental and epileptic encephalopathy characterized by delayed psychomotor development, early-onset refractory seizures, and impaired intellectual development that has material basis in heterozygous mutation in the ATP6V1A gene on chromosome 3q13.31.
Identifier: DOID:0112275
Synonyms: DEE93; IECEE3; infantile or early childhood epileptic encephalopathy 3
Parent terms: is a autosomal dominant disease; is a developmental and epileptic encephalopathy
